Furuncle
Homo sapiens, Human Phenotype Ontology gene annotations

An infection of a hair follicle that extends subcutaneously, forming an abscess.

Identifier: HP:0020083
Synonyms: Boil
Parent terms: is a Folliculitis

Genes with this phenotype in their diseases (2):
- COPZ1 (coat protein complex I subunit zeta 1): severe congenital neutropenia 12 (OMIM:621439, 1/1)
- IVNS1ABP (influenza virus NS1A binding protein): immunodeficiency 70 (OMIM:618969)
